Organism: Homo sapiens
Source: Rat Genome Database disease ontology annotations
Evidence codes: IAGP association of genotype and phenotype

Genes annotated directly (2):
- B3GALT6 (beta-1,3-galactosyltransferase 6): IAGP from ClinVar; IAGP from OMIM; IAGP from ClinVar PMID:23664117; 5 more
- B4GALT7 (beta-1,4-galactosyltransferase 7): IAGP from ClinVar PMID:15211654; IAGP from ClinVar PMID:16199547; IAGP from ClinVar PMID:17576681; 4 more

Disease: Ehlers-Danlos syndrome spondylodysplastic type 2
An Ehlers-Danlos syndrome that is characterized by aged appearance, developmental delay, short stature, craniofacial disproportion, generalized osteopenia, defective wound healing, hypermobile joints, hypotonic muscles, and loose but elastic skin and has material basis in compound heterozygous mutation in the B3GALT6 gene.
Identifier: DOID:0050802
Synonyms: EDSP2; EDSSPD2; Ehlers-Danlos syndrome, progeroid type, 2
Parent terms: is a autosomal recessive disease; is a Ehlers-Danlos syndrome
